GO term: phenylalanyl-tRNA aminoacylation
Species: Danio rerio
Database: Gene Ontology annotations
Description: The process of coupling phenylalanine to phenylalanyl-tRNA, catalyzed by phenylalanyl-tRNA synthetase. The phenylalanyl-tRNA synthetase is a class-II synthetase. However, unlike other class II enzymes, The activated amino acid is transferred to the 2'-OH group of a phenylalanine-accepting tRNA. The 2'-O-aminoacyl-tRNA will ultimately migrate to the 3' position via transesterification.
Identifier: GO:0006432
Parent terms: is a tRNA aminoacylation for protein translation
Aspect: biological process
Evidence codes: IBA biological aspect of ancestor; IEA electronic annotation; ISS sequence or structural similarity

Genes annotated directly (1):
- farsa (phenylalanyl-tRNA synthetase subunit alpha): involved in, IEA; ISS; IBA
